TG(18:1(11Z)/20:4(5Z,8Z,11Z,14Z)/18:2(9Z,12Z))
Homo sapiens, Harmonizome dataset HMDB Metabolites of Enzymes

Link: http://www.hmdb.ca/metabolites/HMDB49477
Set type: metabolite
Association: protein-metabolite associations by manual literature curation
Measurement: association by literature curation

Genes (34):
APOA1 APOA4 APOA5 APOB APOC3 APOE CD36 CEL CES1 CETP CPT1A CPT1B CPT2 DGAT1 DGAT2 LIPA LIPC LIPE LIPF LIPG LPL MGLL MOGAT1 MOGAT2 MOGAT3
MTTP P4HB PLB1 PNLIP PNLIPRP1 PNLIPRP2 PNPLA3 PNPLA4 SLC27A1
